17260014-Table1
Homo sapiens, Harmonizome dataset GeneSigDB Published Gene Signatures

Study: PMID:17260014
Link: http://genesigdb.org/genesigdb/signaturedetail.jsp?signatureId=17260014-Table1
Set type: PubMedID
Association: gene-PubMedID associations by PubMedID of publication reporting gene signature
Measurement: association by data aggregation

Genes (42):
- ALG3 (ALG3 alpha-1,3- mannosyltransferase)
- CDH1 (cadherin 1)
- CKAP4 (cytoskeleton associated protein 4)
- CLK1 (CDC like kinase 1)
- CPLX2 (complexin 2)
- CTSL (cathepsin L)
- CXCL1 (C-X-C motif chemokine ligand 1)
- DAD1 (defender against cell death 1)
- DARS1 (aspartyl-tRNA synthetase 1)
- DLX4 (distal-less homeobox 4)
- DNER (delta/notch like EGF repeat containing)
- ECH1 (enoyl-CoA hydratase 1)
- ENO2 (enolase 2)
- FOXC1 (forkhead box C1)
- GARS1 (glycyl-tRNA synthetase 1)
- GLRX (glutaredoxin)
- GNAI2 (G protein subunit alpha i2)
- GNAS (GNAS complex locus)
- HNRNPA3 (heterogeneous nuclear ribonucleoprotein A3)
- HNRNPUL1 (heterogeneous nuclear ribonucleoprotein U like 1)
- HSP90AB1 (heat shock protein 90 alpha family class B member 1)
- IER3 (immediate early response 3)
- KRT18 (keratin 18)
- LGALS3 (galectin 3)
- METAP2 (methionyl aminopeptidase 2)
- MRPS22 (mitochondrial ribosomal protein S22)
- NR4A1 (nuclear receptor subfamily 4 group A member 1)
- PSMD2 (proteasome 26S subunit ubiquitin receptor, non-ATPase 2)
- PTTG1 (PTTG1 regulator of sister chromatid separation, securin)
- SARS1 (seryl-tRNA synthetase 1)
- SLC16A9 (solute carrier family 16 member 9)
- SNRPF (small nuclear ribonucleoprotein polypeptide F)
- SYBU (syntabulin)
- TFAP2A (transcription factor AP-2 alpha)
- TMSB4X (thymosin beta 4 X-linked)
- TRIP6 (thyroid hormone receptor interactor 6)
- TUBA3C (tubulin alpha 3c)
- TUBA3D (tubulin alpha 3d)
- TUBA4A (tubulin alpha 4a)
- TUBB (tubulin beta class I)
- UBA1 (ubiquitin like modifier activating enzyme 1)
- WARS1 (tryptophanyl-tRNA synthetase 1)
